Organism: Schizosaccharomyces pombe
Source: Gene Ontology annotations
Aspect: cellular component
Evidence codes: IEA electronic annotation

Genes annotated directly (1):
- mnl1 (alpha mannosidase Mnl1): located in, IEA

GO term: endoplasmic reticulum quality control compartment
A subcompartment of the endoplasmic reticulum in which proteins with improper or incorrect folding accumulate. Enzymes in this compartment direct proteins with major folding problems to translocation to the cytosol and degradation, and proteins with minor folding problems to the ER, to interact with chaperon proteins.
Identifier: GO:0044322
Synonyms: ER quality control compartment; ERQC
Parent terms: is a cellular anatomical structure; part of endoplasmic reticulum
